GOBP_MEMBRANE_TUBULATION
Homo sapiens, MSigDB 2026.2.Hs, GO biological process

membrane tubulation

Exact source: GO:0097749

Members (9):
- SH3GL2 (SH3 domain containing GRB2 like 2, endophilin A1)
- DNM2 (dynamin 2)
- CORO1C (coronin 1C)
- SNX1 (sorting nexin 1)
- CIBAR1 (CBY1 interacting BAR domain containing 1)
- TMCC1 (transmembrane and coiled-coil domain family 1)
- OPA1 (OPA1 mitochondrial dynamin like GTPase)
- SNX5 (sorting nexin 5)
- MICALL2 (MICAL like 2)
